# regulation of gene expression by genetic imprinting

Organism: Homo sapiens
Source: Harmonizome dataset GO Biological Process Annotations
Set type: biological process
Association: gene-biological process associations from curated gene annotations
Measurement: association by literature curation

Heritable alterations in the activity of a gene that depend on whether it passed through the paternal or the maternal germline, but that are not encoded by DNA itself. (Gene Ontology, GO_0006349)

Genes (18):
ARID4A, ARID4B, BRCA1, CTCF, CTCFL, DIRAS3, DNMT3A, DNMT3B, DNMT3L, EED, GSK3A, GSK3B, IGF2, KCNQ1, KDM1B, MECP2, PRMT7, ZFP57

Link: http://amigo.geneontology.org/amigo/term/GO:0006349
